Disease: autosomal recessive spinocerebellar ataxia 20
Species: Homo sapiens
Database: GenCC gene-disease validity submissions
Identifier: MONDO:0014601

Genes (1):
- SNX14 (sorting nexin 14): strong (autosomal recessive, Ambry Genetics); definitive (autosomal recessive, ClinGen) PMID:25439728 PMID:25848753; strong (autosomal recessive, Labcorp Genetics (formerly Invitae)) PMID:25439728 PMID:25848753; supportive (autosomal recessive, Orphanet) PMID:25439728; 2 more
